# negative regulation of intrinsic apoptotic signaling pathway in response to osmotic stress by p53 class mediator

Organism: Mus musculus
Source: Gene Ontology annotations
Aspect: biological process
Evidence codes: IGI genetic interaction

Any process that stops, prevents or reduces the frequency, rate or extent of intrinsic apoptotic signaling pathway in response to osmotic stress by p53 class mediator.

Genes annotated directly (1):
- Bdkrb2 (bradykinin receptor, beta 2): acts upstream of or within, IGI with Trp53 (negatively regulates intrinsic apoptotic signaling pathway in response to osmotic stress by p53 class mediator) PMID:16571598; IGI with Bax (negatively regulates intrinsic apoptotic signaling pathway in response to osmotic stress by p53 class mediator) PMID:16571598

Identifier: GO:1902239
Synonyms: down regulation of intrinsic apoptotic signaling pathway in response to osmotic stress by p53 class mediator; down-regulation of intrinsic apoptotic signaling pathway in response to osmotic stress by p53 class mediator; downregulation of intrinsic apoptotic signaling pathway in response to osmotic stress by p53 class mediator
Parent terms: is a negative regulation of intrinsic apoptotic signaling pathway in response to osmotic stress; is a regulation of intrinsic apoptotic signaling pathway in response to osmotic stress by p53 class mediator; is a negative regulation of intrinsic apoptotic signaling pathway by p53 class mediator
Regulates: negatively regulates intrinsic apoptotic signaling pathway in response to osmotic stress by p53 class mediator
